STK32B IDG kinase ARCHS4 coexpression
Homo sapiens, Enrichr library ARCHS4 IDG Coexp

Set type: genes whose expression correlates most with the named gene across public RNA-seq samples
Resource: http://amp.pharm.mssm.edu/archs4

Genes (299):
ADRA1D, NPHP3-ACAD11, ATP6V1E2, TRIM60, BDNF, MBD3L3, GALNT14, PRAMEF18, STAC, BEX1, MBD3L2, TLE6, ARSJ, KHDC1P1, C1DP2, NAP1L5, ZNF137P, ANGPT2, METTL9, PRAMEF9, FAM149B1, HNRNPCL1, CAVIN1, NLRP4, MARCHF4,
RTN1, RP3-468K18.7, PRAMEF12, HSPE1P26, WWTR1, TPT1P11, PEG10, APEX2, AC022153.1, RCN1, COPS2, EZHIP, HNRNPCL3, ABCC6P1, KPNA7, CSPG4, SDC3, LGMNP1, CEP164, H1-8, CLK3P2, ARMC1, OOEP, ACTL8, HSPA8P4,
OTOR, CD34, AC005682.6, RP11-88I21.1, TOMM70, FAM90A11, ZIM3, PLOD3, OR8G5, EBLN1, SPRY1, DUXB, PRAMEF5, PAM, PPM1AP1, TUBBP5, MKRN6P, NPM2, KLF7P1, ZNF394, TUBB8B, COL1A2, CCR9, KLF17, ATP1B3P1,
ANKRD20A1, GRIA1, PRSS2, RP1-127B20.4, LLFOS-48D6.2, TMEM47, API5P1, RP11-561N12.2, TGFBRAP1, DNAJB5, SLC6A5, MAML2, GNG2, HSP90AB6P, MAMLD1, SUPT3H, PRAMEF15, TMED7, RP11-341D18.2, ZFP69B, BMERB1, HNRNPCL4, DOLK, CCNE1, SYDE1,
PPP1R26P1, TAS1R1, LAMB1, HLA-W, FOXR1, ZCCHC10, SCG2, CGGBP1, CHRFAM7A, HSFY3P, CHRM4, TUBB8P7, AKR1B1P7, AC254952.1, SLC25A46, DPPA3, SLC25A40, TRIM53AP, GRIN2B, TRIM75, ENC1, MAJIN, RXFP1, RAB34, PRAMEF6,
WEE2, COL1A1, BRDT, GGTLC2, BZW2, ZNF735, NAA11, HMGB3P9, TIMP2, CYTL1, MRC2, TRAM2, ARGFX, SHROOM2, NLRP13, PRAMEF25, ZSCAN4, DPPA5, NOC2LP2, NPY6RP, GDF9, INVS, PRLHR, VPS26A, RP11-310A13.2,
GRK7, LEUTX, KCNK17, COL19A1, RP11-257K9.8, SPTLC1P1, BTG4, HMGB3P4, PKD1L3, CRACD, TRIB2, FGD5, CFAP58, SERPINE2, CFAP97, TRGV4, HSF2BP, RP1-253B10.1, TPRX1, LAMA4, DNMT1, NUS1, VPS37A, NYNRIN, RP11-266K4.1,
MOXD1, SPMIP9, ZNF840P, ZNF723, RP11-432M8.17, TPRX2, SOX10, HNRNPCL2, PKIA, ITGA9, SNAI1P1, PLXNA4, SH3BGRL, PRAMEF20, RP11-371E8.4, TRBVB, NPR3, TUBB7P, CTB-25J19.1, NXT2, SLC35G6, PLA2G15, GXYLT1P6, IGHV3-13, PRAMEF22,
ZKSCAN5, SIAH1, VIM, AC103563.4, LOXL2, RP5-935K16.2, COL6A2, PRAMEF17, DPRX, TNC, PABPC5, ARB2BP, ACCSL, OR2AK2, COL5A1, PDE1A, DPPA3P2, GALNT2, COL4A2, ZAR1, ZNF679, RP11-746M1.2, SPARC, DCLK2, DUXA,
SPIN1, SOX15, SCARF2, TRIO, PRAMEF19, RP11-214K3.25, RP11-274J7.3, PRAMEF8, PABPN1L, ZNF837, AC004893.10, PRAMEF11, FUT9, TSN, IL17B, CEP170, ALG1L15P, KIAA1549L, PDE1C, PROM1, MSRB3, MSRA, MTCO2P27, PDCL3, DKK3,
PRSS58, RP4-758J24.4, PXDN, ROBO1, RPSAP3, RP11-1217F2.22, ZNF469, BECN2, KIRREL1, AFAP1, RFPL4A, RP11-402P6.15, GTF2H4, DMRTB1, CENPVL3, TRIM3, RPS4XP4, SPINK2, ZNF280A, SNX12, IL1RAP, ZSCAN5B, DOC2GP, PRAMEF26, FOXC2,
ZP4, PRAMEF14, NLRP9, GPX1P1, MFSD11, RP11-552O4.2, C3orf80, TMEM178B, KHDC3L, LAMC1, TRAPPC11, OOSP2, ATG16L1, DNM1L, PREPL, ITGA11, WFS1, PRC1, TMEM200A, ZNF304, GPX1P2, GGT7, PRAMEF4, RP11-554D14.4
